purine nucleotide binding
Caenorhabditis elegans, Gene Ontology annotations

Binding to a purine nucleotide, a compound consisting of a purine nucleoside esterified with (ortho)phosphate.

Identifier: GO:0017076
Parent terms: is a nucleotide binding
Child terms with annotated genes: guanyl nucleotide binding (176); adenyl nucleotide binding (908); purine ribonucleotide binding (1016)
Aspect: molecular function
Further genes annotated only to more specific terms: 1078
Evidence codes: IEA electronic annotation

Genes annotated directly (3):
- pck-1 (Phosphoenolpyruvate carboxykinase): enables, IEA
- pck-2 (Phosphoenolpyruvate carboxykinase): enables, IEA
- pck-3 (phosphoenolpyruvate carboxykinase (GTP)): enables, IEA
